# abnormal common myeloid progenitor cell morphology

Organism: Mus musculus (genes given as human orthologs)
Source: Harmonizome dataset MPO Gene-Phenotype Associations
Set type: phenotype
Association: gene-phenotype associations from phenotyping studies of knockout mice
Measurement: association by various assays depending on phenotype

any structrual anomaly of the hematopoietic stem cells that are capable of forming any of the myeloid lineage cells (erythrocytes, granulocytes, thrombocytes, monocytes, and mast cells) but not cells of the lymphoid lineage (Mammalian Phenotype Ontology, MP_0006410)

Genes (83):
- ADAR (adenosine deaminase RNA specific)
- ANK1 (ankyrin 1)
- ARID3A (AT-rich interaction domain 3A)
- ARID4A (AT-rich interaction domain 4A)
- ASXL1 (ASXL transcriptional regulator 1)
- ATF4 (activating transcription factor 4)
- BRCA2 (BRCA2 DNA repair associated)
- BUB1B (BUB1 mitotic checkpoint serine/threonine kinase B)
- CBFA2T3 (CBFA2/RUNX1 partner transcriptional co-repressor 3)
- CCR2 (C-C motif chemokine receptor 2)
- CD34 (CD34 molecule)
- CEBPA (CCAAT enhancer binding protein alpha)
- CEBPE (CCAAT enhancer binding protein epsilon)
- CREBBP (CREB binding lysine acetyltransferase)
- CSF3R (colony stimulating factor 3 receptor)
- CTSG (cathepsin G)
- CXCL12 (C-X-C motif chemokine ligand 12)
- DKC1 (dyskerin pseudouridine synthase 1)
- EP400 (E1A binding protein p400)
- ERCC1 (ERCC excision repair 1, endonuclease non-catalytic subunit)
- FANCC (FA complementation group C)
- FGF2 (fibroblast growth factor 2)
- FLT3 (fms related receptor tyrosine kinase 3)
- FLT3LG (fms related receptor tyrosine kinase 3 ligand)
- GATA1 (GATA binding protein 1)
- GATA2 (GATA binding protein 2)
- GFUS (GDP-L-fucose synthase)
- GIMAP1-GIMAP5 (GIMAP1-GIMAP5 readthrough)
- HIP1 (huntingtin interacting protein 1)
- HMGB3 (high mobility group box 3)
- HOXA9 (homeobox A9)
- IFNB1 (interferon beta 1)
- IKZF1 (IKAROS family zinc finger 1)
- IL2RB (interleukin 2 receptor subunit beta)
- IL31RA (interleukin 31 receptor A)
- IL3RA (interleukin 3 receptor subunit alpha)
- IL6ST (interleukin 6 cytokine family signal transducer)
- JAK2 (Janus kinase 2)
- KAT6A (lysine acetyltransferase 6A)
- KITLG (KIT ligand)
- KMT2A (lysine methyltransferase 2A)
- KMT2E (lysine methyltransferase 2E (inactive))
- LDHA (lactate dehydrogenase A)
- LIF (LIF interleukin 6 family cytokine)
- LMO2 (LIM domain only 2)
- LRFN2 (leucine rich repeat and fibronectin type III domain containing 2)
- MECOM (MDS1 and EVI1 complex locus)
- MEIS1 (Meis homeobox 1)
- MPL (MPL proto-oncogene, thrombopoietin receptor)
- MSI2 (musashi RNA binding protein 2)
- MXD1 (MAX dimerization protein 1)
- MYB (MYB proto-oncogene, transcription factor)
- MYC (MYC proto-oncogene, bHLH transcription factor)
- NCKAP1L (NCK associated protein 1 like)
- NPM1 (nucleophosmin 1)
- OPRM1 (opioid receptor mu 1)
- OSMR (oncostatin M receptor)
- PBX1 (PBX homeobox 1)
- PCLAF (PCNA clamp associated factor)
- PKLR (pyruvate kinase L/R)
- PLCD1 (phospholipase C delta 1)
- PTPN11 (protein tyrosine phosphatase non-receptor type 11)
- RAF1 (Raf-1 proto-oncogene, serine/threonine kinase)
- RAPGEF2 (Rap guanine nucleotide exchange factor 2)
- RASSF2 (Ras association domain family member 2)
- RBL1 (RB transcriptional corepressor like 1)
- RUNX1 (RUNX family transcription factor 1)
- SAC3D1 (SAC3 domain containing 1)
- SLC20A1 (solute carrier family 20 member 1)
- SLX4 (SLX4 structure-specific endonuclease subunit)
- SOD1 (superoxide dismutase 1)
- SOS1 (SOS Ras/Rac guanine nucleotide exchange factor 1)
- SPI1 (Spi-1 proto-oncogene)
- STAT1 (signal transducer and activator of transcription 1)
- TAL1 (TAL bHLH transcription factor 1, erythroid differentiation factor)
- TET2 (tet methylcytosine dioxygenase 2)
- TNFRSF11A (TNF receptor superfamily member 11a)
- TNFRSF9 (TNF receptor superfamily member 9)
- TP53 (tumor protein p53)
- TRIB1 (tribbles pseudokinase 1)
- TYK2 (tyrosine kinase 2)
- VHL (von Hippel-Lindau tumor suppressor)
- ZFPM1 (zinc finger protein, FOG family member 1)

Link: http://www.informatics.jax.org/searches/Phat.cgi?id=MP:0006410
